Set: Colon KM-12 BTO:0003172 KM12 NCI60
Species: Homo sapiens
Database: Enrichr library ProteomicsDB 2020
Set type: proteins with high abundance in a cell line or tissue by mass spectrometry
Resource: https://www.proteomicsdb.org/

Genes (129):
ADAT1, AGR2, AHDC1, ALDOA, ARHGAP39, ATP6V1E1, BARD1, BCOR, BOLA2B, CASZ1, CBFA2T2, CBX3, CCDC85C, CDC25B, CHAC2, CINP, CKS1B, CSPP1, CSTB, DDT, DDX39B, DDX49, DFFB, DOT1L, DTWD1,
DTX2, EEF1D, EEF2, EIF3H, EIF4A1, EIF4A2, EIF4EBP2, EPC1, EVI5, EXOSC4, FAAP100, FBXO11, FBXO21, FCER1G, GPS2, GTF2IRD1, HDGF, HJURP, HNRNPA1, HNRNPC, HSP90AA1, IFT46, ITGB8, KCTD10, KDM6A,
KRT8, LAD1, LARP6, LATS1, LMTK2, LYST, MANSC1, MED21, MED7, MIF, NDEL1, NFIA, NUCLEOLIN, PEBP1, PEG10, PHF12, PHF21A, PLEK2, PLS1, PLXNA2, POF1B, POLI, POLR1H, PPA1, PPP1R1B,
PRDX1, PTGES3, PTMA, PUS3, PYGB, RAN, RBM3, RBM47, REST, RGL2, RNF126, RP9, RPL3, RPL32, RPL5, RPP25L, S100A6, SATB1, SCAND1, SENP6, SET, SIK2, SNRPD2, SNRPF, SNX14,
SREBF2, SRSF5, SRSF8, STARD13, STK39, SULF2, TBX3, TCEAL1, TCF3, TFAP4, TNRC18, TNRC6C, TPCN1, TRERF1, TRMT13, TSLIG3C, TTC21B, TXN, TXNRD1, UBE2N, UBE2T, UNC13B, USP40, WNK2, YBX1,
YWHAZ, ZBTB2, ZER1, ZFP36L2
